# inhibitory synapse (GO:0060077)

Organism: Homo sapiens
Source: miEAA, GO Annotations indirect mature

microRNAs (110):
hsa-let-7e-5p, hsa-miR-10a-5p, hsa-miR-10b-5p, hsa-miR-1238-3p, hsa-miR-1249-5p, hsa-miR-1251-3p, hsa-miR-129-1-3p, hsa-miR-129-2-3p, hsa-miR-132-5p, hsa-miR-1343-5p, hsa-miR-143-3p, hsa-miR-149-3p, hsa-miR-15b-3p, hsa-miR-16-5p, hsa-miR-192-5p, hsa-miR-205-3p, hsa-miR-218-5p, hsa-miR-2681-3p, hsa-miR-26b-5p, hsa-miR-31-3p, hsa-miR-3150a-3p, hsa-miR-3150b-3p, hsa-miR-3154, hsa-miR-3158-3p, hsa-miR-3175,
hsa-miR-3179, hsa-miR-3180-5p, hsa-miR-3190-5p, hsa-miR-335-5p, hsa-miR-342-3p, hsa-miR-361-5p, hsa-miR-3675-3p, hsa-miR-3689d, hsa-miR-378a-3p, hsa-miR-382-3p, hsa-miR-3913-3p, hsa-miR-3926, hsa-miR-4300, hsa-miR-4434, hsa-miR-4446-3p, hsa-miR-4487, hsa-miR-4510, hsa-miR-4516, hsa-miR-4667-5p, hsa-miR-4684-5p, hsa-miR-4685-5p, hsa-miR-4688, hsa-miR-4689, hsa-miR-4700-5p, hsa-miR-4705,
hsa-miR-4710, hsa-miR-4716-3p, hsa-miR-4723-5p, hsa-miR-4728-5p, hsa-miR-4784, hsa-miR-4786-3p, hsa-miR-5088-5p, hsa-miR-5187-3p, hsa-miR-5189-5p, hsa-miR-520a-5p, hsa-miR-525-5p, hsa-miR-548s, hsa-miR-5591-5p, hsa-miR-5698, hsa-miR-5703, hsa-miR-572, hsa-miR-574-3p, hsa-miR-606, hsa-miR-6127, hsa-miR-6129, hsa-miR-6130, hsa-miR-6133, hsa-miR-6134, hsa-miR-615-5p, hsa-miR-627-3p,
hsa-miR-661, hsa-miR-670-3p, hsa-miR-6726-5p, hsa-miR-6731-5p, hsa-miR-6736-3p, hsa-miR-6743-5p, hsa-miR-6760-5p, hsa-miR-6763-5p, hsa-miR-6770-5p, hsa-miR-6785-5p, hsa-miR-6794-5p, hsa-miR-6797-5p, hsa-miR-6798-5p, hsa-miR-6825-5p, hsa-miR-6837-5p, hsa-miR-6849-3p, hsa-miR-6851-5p, hsa-miR-6852-5p, hsa-miR-6858-5p, hsa-miR-6870-5p, hsa-miR-6883-5p, hsa-miR-6886-3p, hsa-miR-6890-5p, hsa-miR-7106-5p, hsa-miR-7111-5p,
hsa-miR-7113-5p, hsa-miR-765, hsa-miR-7704, hsa-miR-7855-5p, hsa-miR-8085, hsa-miR-8089, hsa-miR-8485, hsa-miR-920, hsa-miR-939-5p, hsa-miR-95-5p
